Organism: Homo sapiens
Source: singleCellBase
Tissue: Retina

Markers, PMID 31075224 (2):
- VWF (von Willebrand factor)
- FLT1 (fms related receptor tyrosine kinase 1)

Markers, PMID 31712411 (1):
- VWF (von Willebrand factor)

Markers, PMID 32085662 (2):
- ADAMTS9 (ADAM metallopeptidase with thrombospondin type 1 motif 9)
- RGS5 (regulator of G protein signaling 5)

Cell type: Endothelial cells, Retina
Papers: Molecular characterization of foveal versus peripheral human retina by single-cell RNA sequencing | Single-cell transcriptomics of the Human retinal pigment epithelium and choroid in health and macular degeneration | Using Transcriptomic Analysis to Assess Double-Strand Break Repair Activity: Towards Precise in Vivo Genome Editing
